Set: Giant axon
Species: Homo sapiens
Database: Enrichr library Jensen COMPARTMENTS
Set type: proteins located in a subcellular compartment
Resource: http://compartments.jensenlab.org/

Genes (83):
- A4GALT (alpha 1,4-galactosyltransferase (P1PK blood group))
- ACTB (actin beta)
- APLP1 (amyloid beta precursor like protein 1)
- ATP8B1 (ATPase phospholipid transporting 8B1)
- BAG3 (BAG cochaperone 3)
- BTNL2 (butyrophilin like 2)
- C8G (complement C8 gamma chain)
- CALM1 (calmodulin 1)
- CALM2 (calmodulin 2)
- CALM3 (calmodulin 3)
- CCAR1 (cell division cycle and apoptosis regulator 1)
- CFAP410 (cilia and flagella associated protein 410)
- CHKA (choline kinase alpha)
- CLEC2A (C-type lectin domain family 2 member A)
- CMIP (c-Maf inducing protein)
- CNTN3 (contactin 3)
- COLEC12 (collectin subfamily member 12)
- COQ7 (coenzyme Q7, hydroxylase)
- COX17 (cytochrome c oxidase copper chaperone COX17)
- CUL3 (cullin 3)
- DCAF8 (DDB1 and CUL4 associated factor 8)
- DMRTA1 (DMRT like family A1)
- DNM2 (dynamin 2)
- FA2H (fatty acid 2-hydroxylase)
- FLG2 (filaggrin 2)
- FOLH1 (folate hydrolase 1)
- GAN (gigaxonin)
- GJB1 (gap junction protein beta 1)
- GKN1 (gastrokine 1)
- GKN2 (gastrokine 2)
- GLS2 (glutaminase 2)
- HM13 (histocompatibility minor 13)
- HSPA8 (heat shock protein family A (Hsp70) member 8)
- KEL (Kell metallo-endopeptidase (Kell blood group))
- KIF1B (kinesin family member 1B)
- KLHL2 (kelch like family member 2)
- KLHL7 (kelch like family member 7)
- LRRC25 (leucine rich repeat containing 25)
- MAP1B (microtubule associated protein 1B)
- MAP1S (microtubule associated protein 1S)
- MEOX2 (mesenchyme homeobox 2)
- MGAM (maltase-glucoamylase)
- MPZ (myelin protein zero)
- MRRF (mitochondrial ribosome recycling factor)
- MYCBP2 (MYC binding protein 2)
- MYO5A (myosin VA)
- NEFM (neurofilament medium chain)
- NKX6-2 (NK6 homeobox 2)
- NMT1 (N-myristoyltransferase 1)
- NOL3 (nucleolar protein 3)
- OCM (oncomodulin)
- PANK2 (pantothenate kinase 2)
- PDCD6IP (programmed cell death 6 interacting protein)
- PHOX2B (paired like homeobox 2B)
- PLCB3 (phospholipase C beta 3)
- PLEKHG5 (pleckstrin homology and RhoGEF domain containing G5)
- PMP22 (peripheral myelin protein 22)
- POLL (DNA polymerase lambda)
- PPARGC1B (PPARG coactivator 1 beta)
- PRDM10 (PR/SET domain 10)
- PRKCSH (PRKCSH beta subunit of glucosidase II)
- REG1A (regenerating family member 1 alpha)
- RPL29 (ribosomal protein L29)
- RPL37 (ribosomal protein L37)
- SETD7 (SET domain containing 7, histone lysine methyltransferase)
- SH3TC2 (SH3 domain and tetratricopeptide repeats 2)
- SLC52A3 (solute carrier family 52 member 3)
- SLC75A1 (solute carrier family 75 member 1)
- SNORA44 (small nucleolar RNA, H/ACA box 44)
- ST8SIA2 (ST8 alpha-N-acetyl-neuraminide alpha-2,8-sialyltransferase 2)
- TBCB (tubulin folding cofactor B)
- TBCE (tubulin folding cofactor E)
- TNFSF13B (TNF superfamily member 13b)
- TNIP1 (TNFAIP3 interacting protein 1)
- TRPC7 (transient receptor potential cation channel subfamily C member 7)
- TSC22D3 (TSC22 domain family member 3)
- TSLIG2 (tRNA splicing ligase complex subunit 2)
- TTL (tubulin tyrosine ligase)
- UBA1 (ubiquitin like modifier activating enzyme 1)
- VIP (vasoactive intestinal peptide)
- WDTC1 (WD and tetratricopeptide repeats 1)
- XK (X-linked Kx blood group antigen, Kell and VPS13A binding protein)
- ZMYM2 (zinc finger MYM-type containing 2)
